Phenotype: Corneal epithelial edema
Species: Homo sapiens
Database: Human Phenotype Ontology gene annotations
Description: A condition characterized by accumulation of fluid within the corneal epithelium, leading to swelling, blurred vision, and discomfort. It is often associated with increased intraocular pressure, endothelial dysfunction, or contact lens overuse. Clinical features may include a hazy cornea and microcystic changes visible on slit-lamp examination.
Identifier: HP:6001182
Synonyms: Bullous keratopathy; Epithelial corneal edema; Epithelial corneal swelling
Parent terms: is a Abnormal corneal epithelium morphology

Genes with this phenotype in their diseases (1):
- LRRC8C (leucine rich repeat containing 8 VRAC subunit C): telangiectasia, impaired intellectual development, microcephaly, metaphyseal dysplasia, eye abnormalities, and short stature (OMIM:621056, 1/2)
